Gene set: Absent finger
Species: Homo sapiens
Database: Enrichr library DisGeNET
Set type: genes associated with a disease
Resource: https://www.disgenet.org

Genes (9):
- ESCO2 (establishment of sister chromatid cohesion N-acetyltransferase 2)
- LMBR1 (limb development membrane protein 1)
- NIPBL (NIPBL cohesin loading factor)
- PORCN (porcupine O-acyltransferase)
- RECQL4 (RecQ like helicase 4)
- SF3B4 (splicing factor 3b subunit 4)
- SMOC1 (SPARC related modular calcium binding 1)
- WNT10B (Wnt family member 10B)
- WNT7A (Wnt family member 7A)
